microRNA set: NONHSAG051497
Species: Homo sapiens
Database: miEAA, NPInter mature

microRNAs (1):
hsa-miR-652-3p
